Gene list: protein-lysine N-methyltransferase activity (GO:0016279)
Species: Danio rerio
Database: FishEnrichr library GO Molecular Function 2018
Set type: genes annotated to a Gene Ontology molecular function

Genes (14):
cskmt, eef1akmt1, eef1akmt2, etfbkmt, kmt5aa, men1, mettl21a, setd3, setd4, setd6, setd7, si:ch73-54n14, smyd2a, smyd2b
